Organism: Xenopus laevis
Source: Alliance of Genome Resources disease annotations
Evidence codes: IEA electronic annotation

Associated genes (2):
- sh3bp2.L (SH3-domain binding protein 2 L homeolog): implicated via orthology, IEA based on SH3BP2 (Hsa)
- sh3bp2.S (SH3-domain binding protein 2 S homeolog): implicated via orthology, IEA based on SH3BP2 (Hsa)

Disease: cherubism 1
A cherubism that has material basis in heterozygous mutation in the SH3BP2 gene on chromosome 4p16.3.
Identifier: DOID:1856
Synonyms: CRBM; SH3BP2-RELATED DISORDER
Parent terms: is a autosomal dominant disease; is a cherubism
